# FOXM1 ECC1 HG19

Organism: Homo sapiens
Source: ChEA3, ENCODE ChIP-seq library
Content: genes bound by the factor in one ENCODE ChIP-seq experiment

Putative targets (527):
AASDH, ACTA2, ADD2, ADGRF1, AFG2A, AFMID, AK9, AKAP11, AKIRIN2, ALG8, AMOTL2, ANKRD1, ANLN, ANP32E, ANXA1, ANXA3, APOLD1, ARHGAP19, ARHGAP19-SLIT1, ARHGEF19, ARL4A, ARL6IP1, ARMC1, ASF1B, ASPM,
ASXL1, ATAD2, ATAD3A, ATAD5, ATF7IP, ATL2, ATR, AURKA, AURKB, BEND6, BHLHE40, BIRC5, BLOC1S1, BMAL1, BORA, BORCS5, BRD8, BTBD10, BTG3, BUB1, CALD1, CALM2, CBX3, CBX5, CCDC159,
CCDC85C, CCN1, CCN2, CCNA1, CCNA2, CCNB1, CCNB2, CCND1, CCNF, CCNG2, CCNT1, CDC20, CDC25B, CDC25C, CDC42EP4, CDCA2, CDCA8, CDK1, CDK2AP2, CDK5RAP2, CDKN1B, CDKN2C, CDKN2D, CDKN3, CENPA,
CENPC, CENPE, CENPF, CENPL, CENPN, CENPO, CENPU, CEP192, CEP55, CEP70, CEP76, CFAP144, CHEK2, CHMP1B, CIP2A, CIT, CKAP2, CKAP2L, CKAP5, CLCF1, CLDN16, CNIH4, CNOT1, COG4, COL1A1,
COL9A3, COPZ1, COQ5, COX8A, CSTF1, CTNNA1, CUEDC1, CYTH3, DARS2, DBF4, DBP, DCAF16, DCLRE1C, DDAH1, DEPDC1, DERL2, DHX8, DIAPH3, DLGAP1-AS1, DLGAP5, DNAJB11, DOK7, DSTN, DTYMK, DUSP6,
DYRK1A, DZIP3, E2F2, E2F8, EFNA5, EIF4A2, ELF3, ELP4, EMC9, EMP1, ENAH, EPS8L2, ERI2, ESPL1, ESPN, ESRP1, ETV4, EXPH5, EZH2, FAF1, FAM110A, FAS, FAS-AS1, FAT2, FBXL20,
FBXO5, FDFT1, FIG4, FKBP2, FMN1, FOS, FOXN2, FZR1, G2E3, GAS2L1, GAS2L3, GBA1, GLIS3-AS1, GLRX5, GNAI3, GORASP2, GOT1, GPR3, GPSM2, GRHL2, GRK6, GTF2A1, GTF3C5, GTPBP2, GTSE1,
H2AC17, H2AC20, H2AC21, H2AC4, H2AC6, H2AX, H2AZ2, H2BC17, H2BC21, H2BC4, H3C2, H4C8, HACL2, HAPLN3, HASPIN, HCCS, HCFC1R1, HDAC7, HDGF, HES1, HES2, HJURP, HMGA2, HMGB2, HMMR,
HNRNPA1, HNRNPA1P10, HNRNPA2B1, HNRNPUL1, HNRNPUL2, HNRNPUL2-BSCL2, HOXB3, HP1BP3, HSCB, HSP90B1, HSPA13, HSPD1, HSPE1, HSPE1-MOB4, ID1, IER3, IFNAR1, IFT80, IGFN1, IK, IKZF2, ILF2, IMMP1L, INCENP, ING3,
INSIG1, ITGB8, JARID2, JPT1, KATNA1, KBTBD2, KCNE3, KCNK15, KCTD9, KIAA0586, KIAA1143, KIF11, KIF14, KIF15, KIF18A, KIF18B, KIF20A, KIF20B, KIF23, KIF24, KIF2C, KIF4A, KLF6, KLHDC7A, KMT2E,
KMT2E-AS1, KMT5A, KPNA2, KPNB1, KRR1, KRT5, KRT80, KRTAP2-2, LAMB3, LBR, LDLR, LGALS1, LHPP, LIPT2, LMNB1, LOH12CR2, LOXL4, LRP6, LRTOMT, LTBP3, MAD2L1, MAD2L1BP, MAEA, MAFB, MALT1,
MAML1, MAMSTR, MARF1, MATCAP2, MAU2, MAZ, MBNL1, MBNL1-AS1, MDC1, MDFIC, MDH1, MDM2, MED19, MEGF6, MEOX1, METTL15, METTL4, MFGE8, MIR130B, MIR181A2HG, MIR200B, MIR301B, MIR30A, MIR3193, MIR3610,
MIR3652, MIR3655, MIR4279, MIR4505, MIR484, MIR591, MIRLET7BHG, MIS12, MIS18BP1, MKI67, MRPL51, MRPL57, MTFR2, MTMR6, MXD3, MYBL1, MYL12A, MYOF, MZT1, NCAPD2, NCAPG, NCAPH, NDC80, NDE1, NDUFA2,
NEDD9, NEIL3, NEK2, NEURL1B, NFE2L2, NFIA, NFKBIA, NMU, NPSR1-AS1, NUCKS1, NUDCD2, NUDT2, NUDT6, NUF2, NUMA1, NUP35, NUP37, NUP98, NUSAP1, ODF2, OIP5, OR13C2, PABPC4L, PAK4, PAN3,
PAN3-AS1, PBK, PBX3, PCBD2, PCBP1, PCBP1-AS1, PCNA-AS1, PCNT, PDK2, PDLIM1, PDZD11, PGAP2, PHACTR4, PHF19, PIF1, PIK3R3, PIM1, PIM3, PIMREG, PIP4P1, PKM, PLEKHG3, PLK1, PLS3, PLXNB2,
PPM1B, PRC1, PRPSAP1, PRR11, PRSS1, PTGR3, PTMS, PTPN13, PTRHD1, PTTG1, PUM3, QSER1, RAB4A, RAB5B, RACGAP1, RAD21, RAD21-AS1, RANGAP1, RAPGEF3, RASGEF1B, RCCD1, RDX, REEP4, RFC3, RFWD3,
RGS10, RGS5, RHEB, RHEBL1, RNF26, RNF4, RNFT2, RNU11, RPLP0, RPS8, RRM2, S100A10, S100A2, SACK1D, SCARNA13, SCGB1D2, SCLT1, SEMA4B, SEPHS1, SEPSECS, SEPTIN7, SETD5, SF3B3, SFPQ, SFR1,
SGO1, SGO2, SKA2, SKA3, SLC25A40, SLC25A45, SLC7A11, SLC7A5, SLPI, SMC3, SMC4, SNHG10, SNIP1, SNORD2, SNORD38A, SNORD46, SNORD55, SNRPD1, SNX5, SPAG5, SPAG5-AS1, SS18, ST6GALNAC1, STIL, STK17B,
STON2, STT3B, STX19, SUGP1, SUN2, SYCE2, TACC3, TAF5, TAGLN, TAGLN2, TANK, TBC1D15, TBCCD1, TBL1X, TGFA, THOC6, TIMM9, TINAGL1, TIPE1, TJP2, TK1, TLNRD1, TLX3, TMBIM4, TMBIM6,
TMEM129, TMEM167A, TMEM205, TMPO, TMT1A, TMX2, TMX2-CTNND1, TNC, TNFRSF12A, TNPO2, TNRC18, TOP2A, TPX2, TRIM59, TROAP, TSHZ1, TTC9C, TTF2, TTK, TUBA1C, TUBB4B, TUFT1, TXNIP, UBALD2, UBE2C,
UBE2S, UBE2T, UCP2, UHRF1, UPK3B, USP1, USP13, USP19, USP24, VANGL1, WARS2, WBP1, WDPCP, WDR74, WEE1, XRCC4, YEATS4, ZBBX, ZBED11, ZBTB5, ZBTB7B, ZCCHC8, ZDHHC20, ZNF143, ZNF165,
ZNF24, ZNF688
